Stem-like cell, Stomach, Gastric Cancer
Homo sapiens, CellMarker 2.0

Papers: Integrated DNA and RNA sequencing reveals early drivers involved in metastasis of gastric cancer. Cell death & disease 2022 (PMID 35449126)
Tissue: Stomach
Condition: Gastric Cancer

Marker genes (3):
- CD44 (CD44 molecule (IN blood group)): experiment (PMID 35449126)
- EZH2 (enhancer of zeste 2 polycomb repressive complex 2 subunit): experiment (PMID 35449126)
- POU5F1 (POU class 5 homeobox 1): reported as OCT4; experiment (PMID 35449126)
